platelet dense tubular network
Mus musculus, Gene Ontology annotations

A network of membrane-bounded compartments found in blood platelets, where they regulate platelet activation by sequestering or releasing calcium. The dense tubular network exists as thin elongated membranes in resting platelets, and undergoes a major ultrastructural change, to a rounded vesicular form, upon addition of thrombin.

Identifier: GO:0031094
Parent terms: is a intracellular membrane-bounded organelle
Child terms with annotated genes: platelet dense tubular network membrane (2)
Aspect: cellular component
Evidence codes: IEA electronic annotation; ISO sequence orthology; ISS sequence or structural similarity

Genes annotated directly (3):
- F2r (coagulation factor II thrombin receptor): located in, ISS; IEA; ISO
- Itpr1 (inositol 1,4,5-trisphosphate receptor 1): located in, IEA; ISO
- Serpina5 (serine (or cysteine) peptidase inhibitor, clade A, member 5): located in, ISS; IEA; ISO

Further genes annotated to more specific terms (2):
- Dmtn (dematin actin binding protein)
- Ehd1 (EH-domain containing 1)
